BACH2 (BACH transcriptional regulator 2)
Homo sapiens, ChEA3 tissue library, pancreas

Content: genes co-expressed with the factor in samples of this tissue

Co-expressed genes (300):
HNRNPA1P42, BRD7P4, RP11-573M3.3, CTD-2325K12.1, ATXN7, MTCYBP32, RP11-112L18.1, MAMLD1, ATP5MFP6, RALGAPA1P1, USF3, TPT1P10, HMGB3P7, RICTOR, MTND2P2, RP5-926E3.1, DENND4A, MTND5P26, ZNF782, DAO, HIGD1AP17, RP11-365D9.1, SLC35F4, NUTM2HP, TAS2R63P,
KMT2C, MARF1, DTNA, RPL12P20, CACYBPP1, TET2, PAICSP1, HNRNPA1P68, AAK1, CNOT4, HADHAP1, HSPD1P11, JMJD1C, CTA-298G8.2, MASP2, MAPK6P3, RP11-927P21.12, SUMO2P14, COX6CP8, RP11-289A15.1, FAM167A, SETD2, ANKRD17, MTCO1P19, RP11-82O19.2,
AC016549.1, RP11-10G15.4, GATAD2B, MBNL2, LCOR, AIG1P1, LATS1, TPM3P1, EBLN2, EP300, MTND3P8, PHC3, ZNF101P2, EIF4BP2, AGO2, DNAJC19P5, C10orf53, UBE2Q2P8, RP11-475D10.5, GLUD1P9, ZNF90P2, RP11-182I10.1, OR1A2, SH3BP5, RP11-592P9.3,
RP11-115P21.1, MTND5P2, MTND4LP21, RP11-5A11.2, CACNB2, PRR14L, DNAJB7, RP11-359I18.1, KCNAB1, PSMD8P1, SYF2P2, MTCO3P46, OCLM, REV3L, RNF141, AC069063.2, ZNF721, MTND5P15, NPM1P30, MTND4P32, HELZ, NPIPB6, RP11-56B16.1, LRRTM2, FKBP1AP2,
UHRF2P1, SOX5, RP11-174N3.4, FTH1P14, RP11-169I9.2, RP11-435F13.2, RP1-37M3.8, SMG1P4, RP11-382B18.5, TSTD2, MTND1P32, QRSL1P3, RC3H1, MTND6P14, VEZF1, GPATCH2L, RP11-274B21.1, MTCO3P2, SLC24A5, UBN2, DIP2C-AS1, RNF32, BRAF, EMSY, FCF1P4,
MYO16, RP11-927P21.6, PHF21A, BMS1P17, RP1-37N7.6, PPP4R4, MTATP6P11, ASH1L, DDX18P1, ZNF655, MTCO1P11, RPL31P52, RP11-293G6__B.8, PBOV1, SLC24A1, MTND4P14, INO80D, MTCO3P19, SERPINE3, HIVEP1, TRIM33, SPRED3, ZNF708, GJA1P1, RP11-492I2.1,
AP000662.9, RP11-713H12.2, RP3-422G23.3, COX6CP13, RP11-719C20.1, RPL7P57, ZNF442, RP11-271K11.5, GPR75, ZNF571, MTCO3P44, MTND5P14, MTRNR2L8, RP11-677N16.1, TJP1, MTND1P11, MTRNR2L12, SLC10A5, PCLO, OMG, RUNX1T1, RP11-332O19.2, AMMECR1LP1, RP11-568J23.7, RP11-30B1.1,
RP11-367O10.1, IL7, ZNF141, BTBD18, USH2A, H1-7, RLIMP1, RP11-296L22.7, ZDHHC14, HNRNPA1P29, MBD5, KAT6A, HIVEP2, RP11-144H23.2, NYAP2, DNAJC19P1, RP11-571F15.2, RP11-689E3.2, GS1-115G20.2, RP11-427P5.3, WDFY2, HSPE1P28, RP11-382A20.1, PIAS1, AURKAP1,
PHF3, RP11-383J24.2, AC136289.1, CTD-2560C21.1, RP11-759A9.2, RP11-829H16.5, SAMD4A, AKAP6, ASB15, IKZF4, RP11-639F1.3, RP11-27G13.5, MLLT10, MTND1P5, TIGIT, OTULIN, HNRNPA1P15, AC012513.4, UBE2V1P1, ZBTB21, FOXP1, IFNNP, PCM1, RP3-425C14.6, DDX3P1,
CFAP144P1, RP11-420A21.1, RFKP1, XRN1, RPL7P39, RP11-448K10.1, TENM1, CLIP3, ELL2, CBLL1, LL22NC03-80A10.11, MTRNR2L10, HMGB1P23, ARID2, CEP68, RP3-406A7.5, CHD2, PRDM2, RNF150, MAML3, SETBP1, PLEKHA1, MTND4P10, PDZK1P1, AC004893.10,
RP11-852E15.1, LHFPL7, RPL31P20, AC005588.2, RP11-537I16.2, ARID1B, DDX18P5, ZNF462, PDLIM1P4, DSCAM, DICER1, MTND4LP24, KCNJ6, MAPK8, HNRNPA1P9, RP11-834C11.7, RP11-667K14.8, RP11-210H10__A.1, CYCSP38, RP11-129G17.2, CTD-2339M3.1, CXCR6, RPL36AP33, MRPS31P1, SLC9C1,
MTRNR2L1, RNF111, CBLL2, LRP2BP, MAST4, CREB5, SEPTIN7P1, RGS7, RCOR3, RP11-226E21.4, AC131056.6, HNRNPA1P45, IGLCOR22-2, SDR42E1P5, C3orf49, YBX1P8, COX7CP1, ZXDB, USP24, FOXN3, RP11-539G18.1, ABI2, AC000362.1, AC002984.2, ZNF292
